Organism: Homo sapiens
Source: Harmonizome dataset GO Biological Process Annotations 2023
Set type: biological process
Association: gene-biological process associations from curated gene annotations
Measurement: association by literature curation

Genes (13):
- TCF15 (transcription factor 15)
- ITCH (itchy E3 ubiquitin protein ligase)
- METTL3 (methyltransferase 3, N6-adenosine-methyltransferase complex catalytic subunit)
- FOXC1 (forkhead box C1)
- PUS7 (pseudouridine synthase 7)
- ABL1 (ABL proto-oncogene 1, non-receptor tyrosine kinase)
- KAT5 (lysine acetyltransferase 5)
- EIF2AK2 (eukaryotic translation initiation factor 2 alpha kinase 2)
- OSM (oncostatin M)
- PRKDC (protein kinase, DNA-activated, catalytic subunit)
- SETD1A (SET domain containing 1A, histone lysine methyltransferase)
- N4BP2L2 (NEDD4 binding protein 2 like 2)
- YTHDF2 (YTH N6-methyladenosine RNA binding protein F2)

Gene list: regulation of hematopoietic stem cell differentiation
Any process that modulates the frequency, rate or extent of hematopoietic stem cell differentiation. (Gene Ontology, GO_1902036)
Link: http://amigo.geneontology.org/amigo/term/GO_1902036
